GO term: protein import into peroxisome membrane
Species: Mus musculus
Database: Gene Ontology annotations
Description: The targeting of proteins into the peroxisomal membrane. The process is not well understood, but both signals and mechanism differ from those involved in peroxisomal matrix protein import.
Identifier: GO:0045046
Synonyms: peroxisome membrane protein import; protein transport into peroxisome membrane
Parent terms: is a intracellular protein transport; is a peroxisomal membrane transport; is a protein localization to membrane; is a protein localization to peroxisome; is a establishment of protein localization to peroxisome; is a establishment of protein localization to membrane
Aspect: biological process
Evidence codes: IBA biological aspect of ancestor; IEA electronic annotation; ISO sequence orthology

Genes annotated directly (6):
- Pex5 (peroxisomal biogenesis factor 5): involved in, ISO
- Pex16 (peroxisomal biogenesis factor 16): involved in, IEA; ISO
- Rab8b (RAB8B, member RAS oncogene family): involved in, IEA; ISO
- Pex26 (peroxisomal biogenesis factor 26): involved in, IEA
- Pex3 (peroxisomal biogenesis factor 3): involved in, IBA; IEA; ISO
- Pex19 (peroxisomal biogenesis factor 19): involved in, IBA; IEA; ISO
